microRNA set: Highly expressed in Stromal cell prostate
Species: Homo sapiens
Database: miEAA, Cellular miRNAome Highly expressed mature

microRNAs (11):
- hsa-let-7a-5p
- hsa-let-7f-5p
- hsa-miR-100-5p
- hsa-miR-127-3p
- hsa-miR-143-3p
- hsa-miR-21-5p
- hsa-miR-22-3p
- hsa-miR-222-3p
- hsa-miR-26a-5p
- hsa-miR-27a-3p
- hsa-miR-99b-5p
